Organism: Homo sapiens
Source: Harmonizome dataset GeneSigDB Published Gene Signatures
Set type: PubMedID
Association: gene-PubMedID associations by PubMedID of publication reporting gene signature
Measurement: association by data aggregation

Genes (25):
ACVR1, ATXN1, AVEN, BNC1, CALD1, DACT1, DEXI, DSTYK, EXTL2, FKBP3, FRMD4A, GALNT1, GJA1, GSKIP, MARCKS, MBNL2, MXRA5, NT5E, NTNG1, P4HA2, PDE5A, S100PBP, SCAMP1, SEC23A, SSR3

Set: 20081105-Table5
Study: PMID:20081105
Link: http://genesigdb.org/genesigdb/signaturedetail.jsp?signatureId=20081105-Table5
